Increased Anti-Nuclear Antigen Antibody Level MP:0004794
Mus musculus, Enrichr library MGI Mammalian Phenotype Level 4 2024

Set type: genes associated with a phenotype
Resource: http://www.informatics.jax.org/

Genes (57):
- Adgrd1 (adhesion G protein-coupled receptor D1)
- Apoe (apolipoprotein E)
- Atxn3 (ataxin 3)
- Bcl2l11 (BCL2 like 11)
- Bhlhe40 (basic helix-loop-helix family, member e40)
- C1qa (complement component 1, q subcomponent, alpha polypeptide)
- C4a (complement C4A)
- Cd1d1 (CD1d1 antigen)
- Cdkn1a (cyclin dependent kinase inhibitor 1A)
- Cog6 (component of oligomeric golgi complex 6)
- Cxcr2 (C-X-C motif chemokine receptor 2)
- Cybb (cytochrome b-245, beta polypeptide)
- Dcbld2 (discoidin, CUB and LCCL domain containing 2)
- Dclk1 (doublecortin-like kinase 1)
- Def6 (differentially expressed in FDCP 6)
- Dnase1 (deoxyribonuclease I)
- Fasl (Fas ligand)
- Fas (Fas cell surface death receptor)
- Fbn1 (fibrillin 1)
- Fen1 (flap structure specific endonuclease 1)
- Gpr132 (G protein-coupled receptor 132)
- Gpx7 (glutathione peroxidase 7)
- Ifih1 (interferon induced with helicase C domain 1)
- Ikzf3 (IKAROS family zinc finger 3)
- Il12rb2 (interleukin 12 receptor, beta 2)
- Il2rb (interleukin 2 receptor, beta chain)
- Il6st (interleukin 6 signal transducer)
- Jak1 (Janus kinase 1)
- Lat (linker for activation of T cells)
- Lbr (lamin B receptor)
- Lyn (Lyn proto-oncogene, Src family tyrosine kinase)
- Mims2 (mitochondrial inner membrane scaffold 2)
- Mir210 (microRNA 210)
- Nfe2l2 (nuclear factor, erythroid derived 2, like 2)
- Nfkbia (nuclear factor of kappa light polypeptide gene enhancer in B cells inhibitor, alpha)
- Plcl2 (phospholipase C-like 2)
- Pld4 (phospholipase D family member 4)
- Polb (polymerase (DNA directed), beta)
- Prkcd (protein kinase C, delta)
- Rasgrp1 (RAS guanyl releasing protein 1)
- Ro60 (Ro60, Y RNA binding protein)
- Rubcn (RUN domain and cysteine-rich domain containing, Beclin 1-interacting protein)
- Scara5 (scavenger receptor class A, member 5)
- Scarf1 (scavenger receptor class F, member 1)
- Sirt1 (sirtuin 1)
- Lat2 (linker for activation of T cells family, member 2)
- Syt7 (synaptotagmin VII)
- Tank (TRAF family member-associated Nf-kappa B activator)
- Tlr7 (toll-like receptor 7)
- Tlr8 (toll-like receptor 8)
- Tnfrsf13b (tumor necrosis factor receptor superfamily, member 13b)
- Tnip1 (TNFAIP3 interacting protein 1)
- Trem1 (triggering receptor expressed on myeloid cells 1)
- Trex1 (three prime repair exonuclease 1)
- Tusc2 (tumor suppressor 2, mitochondrial calcium regulator)
- Unc93b1 (unc-93 homolog B1, TLR signaling regulator)
- Zc3h12a (zinc finger CCCH type containing 12A)
